Gene list: BIOCARTA_P38MAPK_PATHWAY
Species: Homo sapiens
Database: MSigDB 2026.2.Hs, BioCarta pathways
Description: p38 MAPK Signaling Pathway. p38 MAPKs are members of the MAPK family that are activated by a variety of environmental stresses and inflammatory cytokines. Stress signals are delivered to this cascade by members of small GTPases of the Rho family (Rac, Rho, Cdc42). As with other MAPK cascades, the membrane-proximal component is a MAPKKK, typically a MEKK or a mixed lineage kinase (MLK). The MAPKKK phosphorylates and activated MKK3/5, the p38 MAPK kinase. MKK3/6 can also be activated directly by ASK1, which is stimulated by apoptotic stimuli. P38 MAK is involved in regulation of Hsp27 and MAPKAP-2 and several transcription factors including ATF2, STAT1, THE Max/Myc complex, MEF-2, ELK-1 and indirectly CREB via activation of MSK1.

Members (36):
ATF2 CDC42 CREB1 DAXX DDIT3 ELK1 GRB2 HMGN1 HRAS HSPB1 HSPB2 MAP2K4 MAP2K6 MAP3K1 MAP3K5 MAP3K7 MAP3K9 MAPK14 MAPKAPK2 MAPKAPK5 MAX MKNK1 MYC PLA2G4A RAC1
RAPGEF2 RIPK1 RPS6KA5 SHC1 STAT1 TGFB1 TGFB2 TGFB3 TGFBR1 TRADD TRAF2
